Organism: Homo sapiens
Source: Enrichr library Rummagene signatures
Set type: gene sets mined from supplementary tables of open-access papers
Resource: https://rummagene.com/

Labelled down (137):
- NR4A1 (nuclear receptor subfamily 4 group A member 1)
- CMC1 (C-X9-C motif containing 1)
- KRT1 (keratin 1)
- PTTG3P (pituitary tumor-transforming 3, pseudogene)
- TTC38 (tetratricopeptide repeat domain 38)
- MYD88 (MYD88 innate immune signal transduction adaptor)
- PGAP6 (post-GPI attachment to proteins 6)
- ANXA4 (annexin A4)
- FCGR3A (Fc gamma receptor IIIa)
- HOPX (HOP homeobox)
- OASL (2'-5'-oligoadenylate synthetase like)
- ADAP1 (ArfGAP with dual PH domains 1)
- STX11 (syntaxin 11)
- HLA-DRB1 (major histocompatibility complex, class II, DR beta 1)
- APLP2 (amyloid beta precursor like protein 2)
- GSTM1 (glutathione S-transferase mu 1)
- IL2RB (interleukin 2 receptor subunit beta)
- FGR (FGR proto-oncogene, Src family tyrosine kinase)
- RPS26P11 (ribosomal protein S26 pseudogene 11)
- QTMAN (queuosine-tRNA mannosyltransferase)
- CD300A (CD300a molecule)
- TXNDC5 (thioredoxin domain containing 5)
- HELZ2 (helicase with zinc finger 2)
- ITM2C (integral membrane protein 2C)
- RHOC (ras homolog family member C)
- PDXK (pyridoxal kinase)
- NKG7 (natural killer cell granule protein 7)
- DHFR (dihydrofolate reductase)
- KLRD1 (killer cell lectin like receptor D1)
- UNC93B1 (unc-93B1 regulator of TLR signaling)
- IFIT1B (interferon induced protein with tetratricopeptide repeats 1B)
- HLA-DQB2 (major histocompatibility complex, class II, DQ beta 2)
- CX3CR1 (C-X3-C motif chemokine receptor 1)
- PTTG1 (PTTG1 regulator of sister chromatid separation, securin)
- LMNB1 (lamin B1)
- IFITM2 (interferon induced transmembrane protein 2)
- MT1X (metallothionein 1X)
- SLAMF7 (SLAM family member 7)
- SPI1 (Spi-1 proto-oncogene)
- MNDA (myeloid cell nuclear differentiation antigen)
- TYMP (thymidine phosphorylase)
- FGL2 (fibrinogen like 2)
- CDKN1C (cyclin dependent kinase inhibitor 1C)
- GZMB (granzyme B)
- PSAP (prosaposin)
- FCER1G (Fc epsilon receptor Ig)
- CUX1 (cut like homeobox 1)
- MS4A7 (membrane spanning 4-domains A7)
- ADGRG1 (adhesion G protein-coupled receptor G1)
- GNS (glucosamine (N-acetyl)-6-sulfatase)
- GZMA (granzyme A)
- FAM110A (family with sequence similarity 110 member A)
- GLIPR1 (GLI pathogenesis related 1)
- MT2A (metallothionein 2A)
- FCER1A (Fc epsilon receptor Ia)
- JCHAIN (joining chain of multimeric IgA and IgM)
- TBX21 (T-box transcription factor 21)
- CHST2 (carbohydrate sulfotransferase 2)
- CD68 (CD68 molecule)
- TUBA1B (tubulin alpha 1b)
- HLA-DQB1 (major histocompatibility complex, class II, DQ beta 1)
- HCK (HCK proto-oncogene, Src family tyrosine kinase)
- PCNA (proliferating cell nuclear antigen)
- TGFBR3 (transforming growth factor beta receptor 3)
- MYO1F (myosin IF)
- AOAH (acyloxyacyl hydrolase)
- S1PR5 (sphingosine-1-phosphate receptor 5)
- FCGR3B (Fc gamma receptor IIIb)
- PTTG2 (pituitary tumor-transforming 2)
- CST3 (cystatin C)
- METRNL (meteorin like, glial cell differentiation regulator)
- TESC (tescalcin)
- LYN (LYN proto-oncogene, Src family tyrosine kinase)
- GZMH (granzyme H)
- IFIT1 (interferon induced protein with tetratricopeptide repeats 1)
- AP2A1 (adaptor related protein complex 2 subunit alpha 1)
- MCM4 (minichromosome maintenance complex component 4)
- RRM2 (ribonucleotide reductase regulatory subunit M2)
- RPS26 (ribosomal protein S26)
- ZNRD2 (zinc ribbon domain containing 2)
- SPON2 (spondin 2)
- TNFSF10 (TNF superfamily member 10)
- GSTM5 (glutathione S-transferase mu 5)
- CTSB (cathepsin B)
- CFP (complement factor properdin)
- PYHIN1 (pyrin and HIN domain family member 1)
- EFHD2 (EF-hand domain family member D2)
- FCN2 (ficolin 2)
- PLEK (pleckstrin)
- CFD (complement factor D)
- RHOB (ras homolog family member B)
- PRSS23 (serine protease 23)
- LGALS1 (galectin 1)
- MAN1A1 (mannosidase alpha class 1A member 1)
- HLA-DRB3 (major histocompatibility complex, class II, DR beta 3)
- ZEB2 (zinc finger E-box binding homeobox 2)
- IRF1 (interferon regulatory factor 1)
- RRM1 (ribonucleotide reductase catalytic subunit M1)
- SIDT2 (SID1 transmembrane family member 2)
- KIAA0930 (KIAA0930)
- PIK3AP1 (phosphoinositide-3-kinase adaptor protein 1)
- ABI3 (ABI family member 3)
- IFI30 (IFI30 lysosomal thiol reductase)
- SERPINA1 (serpin family A member 1)
- PRF1 (perforin 1)
- IGLL5 (immunoglobulin lambda like polypeptide 5)
- ANXA2 (annexin A2)
- MZB1 (marginal zone B and B1 cell specific protein)
- TNFRSF1B (TNF receptor superfamily member 1B)
- MCM5 (minichromosome maintenance complex component 5)
- IFITM3 (interferon induced transmembrane protein 3)
- CSF1R (colony stimulating factor 1 receptor)
- CD38 (CD38 molecule)
- DHFR2 (dihydrofolate reductase 2)
- FCRL6 (Fc receptor like 6)
- MAP3K8 (mitogen-activated protein kinase kinase kinase 8)
- HMOX1 (heme oxygenase 1)
- IGLL1 (immunoglobulin lambda like polypeptide 1)
- WARS1 (tryptophanyl-tRNA synthetase 1)
- HLA-DRB5 (major histocompatibility complex, class II, DR beta 5)
- ITGB1 (integrin subunit beta 1)
- ARRB1 (arrestin beta 1)
- PRR5L (proline rich 5 like)
- CXCR3 (C-X-C motif chemokine receptor 3)
- SAT1 (spermidine/spermine N1-acetyltransferase 1)
- NQO2 (N-ribosyldihydronicotinamide:quinone dehydrogenase 2)
- ITGAM (integrin subunit alpha M)
- RRAS (RAS related)
- LAG3 (lymphocyte activating 3)
- TYROBP (transmembrane immune signaling adaptor TYROBP)
- CTSZ (cathepsin Z)
- ANXA2P2 (annexin A2 pseudogene 2)
- MXRA7 (matrix remodeling associated 7)
- OAS1 (2'-5'-oligoadenylate synthetase 1)
- CTSS (cathepsin S)
- HLA-DRB4 (major histocompatibility complex, class II, DR beta 4)
- FCN1 (ficolin 1)

Set: PMC4636226-pone.0141171.s004.xls-Genes Down mRNA-Unnamed 28
Study: PMC4636226
